# delamination

Organism: Sus scrofa
Source: Gene Ontology annotations
Aspect: biological process
Evidence codes: IEA electronic annotation

The process of negative regulation of cell adhesion that results in a cell or sheet of cells splitting off from an existing epithelial sheet.

Genes annotated directly (1):
- AKNA (AT-hook transcription factor): involved in, IEA

Further genes annotated to more specific terms (2):
CDSN, ABCA12

Identifier: GO:0060232
Parent terms: is a negative regulation of cell-cell adhesion
Child terms with annotated genes: corneocyte desquamation (2); neuroblast delamination (1)
